microRNA set: cellular response to lipoprotein particle stimulus (GO:0071402)
Species: Rattus norvegicus
Database: miEAA, GO Annotations indirect mature

microRNAs (2):
- rno-miR-27b-3p
- rno-miR-190a-5p
